Organism: Homo sapiens
Source: Human Phenotype Ontology gene annotations

Genes with this phenotype in their diseases (69):
- ABCC9 (ATP binding cassette subfamily C member 9): Cantú syndrome (ORPHA:1517, occasional)
- ACAN (aggrecan): short stature and advanced bone age, with or without early-onset osteoarthritis and/or osteochondritis dissecans (OMIM:165800, 3/3)
- AGPAT2 (1-acylglycerol-3-phosphate O-acyltransferase 2): congenital generalized lipodystrophy type 1 (OMIM:608594)
- AIP (AHR interacting HSP90 co-chaperone): Pituitary gigantism (ORPHA:99725, very frequent)
- ALMS1 (ALMS1 centrosome and basal body associated protein): Alström syndrome (ORPHA:64, occasional); Alstrom syndrome (OMIM:203800)
- AMOTL1 (angiomotin like 1): craniofaciocardiohepatic syndrome (OMIM:621192, 2/2)
- APC2 (APC regulator of Wnt signaling pathway 2): Sotos syndrome (ORPHA:821, frequent)
- ARCN1 (archain 1 coat protein complex I subunit delta): short stature, rhizomelic, with microcephaly, micrognathia, and developmental delay (OMIM:617164, 1/4)
- ASXL2 (ASXL transcriptional regulator 2): Shashi-Pena syndrome (OMIM:617190, 2/6)
- B3GAT3 (beta-1,3-glucuronyltransferase 3): Larsen-like syndrome, B3GAT3 type (OMIM:245600)
- B4GALT7 (beta-1,4-galactosyltransferase 7): Ehlers-Danlos syndrome, spondylodysplastic type, 1 (OMIM:130070, 1/32)
- BSCL2 (BSCL2 lipid droplet biogenesis associated, seipin): congenital generalized lipodystrophy type 2 (OMIM:269700)
- CANT1 (calcium activated nucleotidase 1): Desbuquois syndrome (ORPHA:1425, very frequent)
- CAVIN1 (caveolae associated protein 1): congenital generalized lipodystrophy type 4 (OMIM:613327, 1/5)
- CDKN1C (cyclin dependent kinase inhibitor 1C): Beckwith-Wiedemann syndrome (OMIM:130650)
- CHST3 (carbohydrate sulfotransferase 3): Larsen-like syndrome, B3GAT3 type (OMIM:245600)
- CSGALNACT1 (chondroitin sulfate N-acetylgalactosaminyltransferase 1): skeletal dysplasia, mild, with joint laxity and advanced bone age (OMIM:618870, 1/1); Desbuquois syndrome (ORPHA:1425, very frequent)
- CYP11B1 (cytochrome P450 family 11 subfamily B member 1): congenital adrenal hyperplasia due to 11-beta-hydroxylase deficiency (OMIM:202010); Congenital adrenal hyperplasia due to 11-beta-hydroxylase deficiency (ORPHA:90795, very frequent)
- CYP19A1 (cytochrome P450 family 19 subfamily A member 1): Aromatase excess syndrome (ORPHA:178345, frequent)
- DDOST (dolichyl-diphosphooligosaccharide--protein glycosyltransferase non-catalytic subunit): DDOST-congenital disorder of glycosylation (OMIM:614507, 1/1); DDOST-CDG (ORPHA:300536, very frequent)
- DDX6 (DEAD-box helicase 6): intellectual developmental disorder with impaired language and dysmorphic facies (OMIM:618653, 1/4)
- EED (embryonic ectoderm development): Cohen-Gibson syndrome (OMIM:617561, 1/1)
- EFEMP1 (EGF-like fibulin extracellular matrix protein 1): cutis laxa, autosomal recessive, type 1d (OMIM:620780, 3/3)
- EZH2 (enhancer of zeste 2 polycomb repressive complex 2 subunit): Weaver syndrome (OMIM:277590, 3/3); Weaver syndrome (ORPHA:3447, very frequent)
- GeneID:105259599: Beckwith-Wiedemann syndrome (OMIM:130650)
- GLI3 (GLI family zinc finger 3): Greig cephalopolysyndactyly syndrome (OMIM:175700, occasional); Greig cephalopolysyndactyly syndrome (ORPHA:380, frequent)
- GNAS (GNAS complex locus): McCune-Albright syndrome (ORPHA:562, frequent)
- GPC3 (glypican 3): Simpson-Golabi-Behmel syndrome (ORPHA:373, occasional); Simpson-Golabi-Behmel syndrome type 1 (OMIM:312870)
- GPC4 (glypican 4): Simpson-Golabi-Behmel syndrome (ORPHA:373, occasional)
- GPR101 (G protein-coupled receptor 101): Chromosome Xq26.3 Duplication Syndrome (OMIM:300942)
- GPX4 (glutathione peroxidase 4): Spondylometaphyseal dysplasia, Sedaghatian type (ORPHA:93317, occasional)
- GUSB (glucuronidase beta): mucopolysaccharidosis type 7 (OMIM:253220, 1/1)
- H1-4 (H1.4 linker histone, cluster member): Rahman syndrome (OMIM:617537, 1/5)
- HSD11B1 (hydroxysteroid 11-beta dehydrogenase 1): cortisone reductase deficiency 2 (OMIM:614662, 1/2)
- IGF2 (insulin like growth factor 2): Beckwith-Wiedemann syndrome (OMIM:130650)
- INPPL1 (inositol polyphosphate phosphatase like 1): Schneckenbecken dysplasia (ORPHA:3144, occasional)
- INSR (insulin receptor): Insulin-resistance syndrome type A (ORPHA:2297, very frequent)
- KCNJ8 (potassium inwardly rectifying channel subfamily J member 8): Cantú syndrome (ORPHA:1517, occasional)
- KCNQ1 (potassium voltage-gated channel subfamily Q member 1): Beckwith-Wiedemann syndrome (OMIM:130650)
- KCNQ1OT1 (KCNQ1 opposite strand/antisense transcript 1): Beckwith-Wiedemann syndrome (OMIM:130650)
- KMT2A (lysine methyltransferase 2A): Wiedemann-Steiner syndrome (ORPHA:319182, frequent)
- LEP (leptin): Obesity due to congenital leptin deficiency (ORPHA:66628, frequent)
- LEPR (leptin receptor): Obesity due to leptin receptor gene deficiency (ORPHA:179494, frequent)
- LHCGR (luteinizing hormone/choriogonadotropin receptor): Familial peripheral male-limited precocious puberty (ORPHA:3000, very frequent)
- MC2R (melanocortin 2 receptor): glucocorticoid deficiency 1 (OMIM:202200)
- MC4R (melanocortin 4 receptor): Obesity due to melanocortin 4 receptor deficiency (ORPHA:71529, frequent)
- MEN1 (menin 1): Pituitary gigantism (ORPHA:99725, very frequent)
- MKRN3 (makorin ring finger protein 3): precocious puberty, central, 2 (OMIM:615346)
- NFIX (nuclear factor I X): Malan overgrowth syndrome (ORPHA:420179, very frequent); Malan overgrowth syndrome (OMIM:614753, 4/5); Marshall-Smith syndrome (OMIM:602535, 1/2); 1 more
- NSD1 (nuclear receptor binding SET domain protein 1): Sotos syndrome (ORPHA:821, frequent); Sotos syndrome (OMIM:117550, 5/6); Weaver syndrome (ORPHA:3447, very frequent)
- PDE4D (phosphodiesterase 4D): Acrodysostosis (ORPHA:950, very frequent); PDE4D haploinsufficiency syndrome (ORPHA:439822, frequent)
- PRKAR1A (protein kinase cAMP-dependent type I regulatory subunit alpha): Acrodysostosis (ORPHA:950, very frequent); Acrodysostosis 1 with or without hormone resistance (OMIM:101800, 3/3)
- PRKG2 (protein kinase cGMP-dependent 2): acromesomelic dysplasia 4 (OMIM:619636, 1/2)
- PSMD12 (proteasome 26S subunit, non-ATPase 12): Stankiewicz-Isidor syndrome (OMIM:617516, 1/1)
- PTBP1 (polypyrimidine tract binding protein 1): STAD syndrome (OMIM:621495, 2/2)
- PTCH1 (patched 1): Monosomy 9q22.3 syndrome (ORPHA:77301, frequent)
- PTH1R (parathyroid hormone 1 receptor): chondrodysplasia Blomstrand type (OMIM:215045); Blomstrand lethal chondrodysplasia (ORPHA:50945, very frequent)
- RMRP (RNA component of mitochondrial RNA processing endoribonuclease): Cartilage-hair hypoplasia (ORPHA:175, occasional)
- RNF135 (ring finger protein 135): Overgrowth-macrocephaly-facial dysmorphism syndrome (ORPHA:137634, occasional)
- SLC10A7 (solute carrier family 10 member 7): short stature, amelogenesis imperfecta, and skeletal dysplasia with scoliosis (OMIM:618363)
- SLC26A2 (solute carrier family 26 member 2): Multiple epiphyseal dysplasia type 4 (ORPHA:93307, frequent)
- SLC35D1 (solute carrier family 35 member D1): Schneckenbecken dysplasia (ORPHA:3144, occasional)
- SMARCA2 (SWI/SNF related BAF chromatin remodeling complex subunit ATPase 2): Nicolaides-Baraitser syndrome (ORPHA:3051, occasional)
- SUZ12 (SUZ12 polycomb repressive complex 2 subunit): Imagawa-Matsumoto syndrome (OMIM:618786, 6/8); Weaver syndrome (ORPHA:3447, very frequent)
- TCF20 (transcription factor 20): developmental delay with variable intellectual impairment and behavioral abnormalities (OMIM:618430, 1/1)
- TET3 (tet methylcytosine dioxygenase 3): Beck-Fahrner syndrome (OMIM:618798, 1/7)
- TSHR (thyroid stimulating hormone receptor): Familial hyperthyroidism due to mutations in TSH receptor (ORPHA:424, frequent); familial hyperthyroidism due to mutations in TSH receptor (OMIM:609152, 1/1)
- UBE3C (ubiquitin protein ligase E3C): neurodevelopmental disorder with absent speech and movement and behavioral abnormalities (OMIM:620270, 1/3)
- XYLT1 (xylosyltransferase 1): XYLT1-CDG (ORPHA:370930, frequent); Desbuquois syndrome (ORPHA:1425, very frequent)

Genes in whose patients this phenotype was looked for and not seen (1):
- KMT2A : Wiedemann-Steiner syndrome (OMIM:605130, 0/5)

Further genes annotated to more specific terms (1):
- TRPS1 (transcriptional repressor GATA binding 1)

Phenotype: Accelerated skeletal maturation
An abnormally increased rate of skeletal maturation. Accelerated skeletal maturation can be diagnosed on the basis of an estimation of the bone age from radiographs of specific bones in the human body.
Identifier: HP:0005616
Synonyms: Advanced bone age; Early bone maturation; Premature epiphyseal closure; Premature epiphyseal ossification; Premature fusion of the epiphyseal growth plate
Parent terms: is a Abnormality of skeletal maturation
Child terms with annotated genes: Accelerated bone age after puberty (1)
